Organism: Mus musculus
Source: Gene Ontology annotations
Aspect: cellular component
Evidence codes: ISO sequence orthology; NAS non-traceable author statement

Genes annotated directly (2):
- Jak2 (Janus kinase 2): part of, NAS PMID:8943050; ISO
- Tyk2 (tyrosine kinase 2): part of, NAS PMID:8943050; ISO

Genes annotated directly: part of, ISO (4):
Il12a, Il12b, Il12rb1, Il12rb2

GO term: interleukin-12 receptor complex
A protein complex that binds interleukin-12 and that consists of, at a minimum, a dimeric interleukin and its two receptor subunits as well as optional additional kinase subunits.
Identifier: GO:0042022
Synonyms: IL-12 receptor complex
Parent terms: is a plasma membrane signaling receptor complex
